Phenotype: Bilious emesis
Species: Homo sapiens
Database: Human Phenotype Ontology gene annotations
Description: Vomiting whereby the vomit has the color of bile, yellowish-green.
Identifier: HP:0034754
Parent terms: is a Vomiting

Genes with this phenotype in their diseases (14):
- ABCD1 (ATP binding cassette subfamily D member 1): Hirschsprung disease (ORPHA:388, frequent)
- ATP7A (ATPase copper transporting alpha): Hirschsprung disease (ORPHA:388, frequent)
- ECE1 (endothelin converting enzyme 1): Hirschsprung disease (ORPHA:388, frequent)
- EDN3 (endothelin 3): Hirschsprung disease (ORPHA:388, frequent)
- EDNRB (endothelin receptor type B): Hirschsprung disease (ORPHA:388, frequent)
- ERBB2 (erb-b2 receptor tyrosine kinase 2): Hirschsprung disease (ORPHA:388, frequent)
- ERBB3 (erb-b2 receptor tyrosine kinase 3): Hirschsprung disease (ORPHA:388, frequent)
- GDNF (glial cell derived neurotrophic factor): Hirschsprung disease (ORPHA:388, frequent)
- NRTN (neurturin): Hirschsprung disease (ORPHA:388, frequent)
- RET (ret proto-oncogene): Hirschsprung disease (ORPHA:388, frequent)
- SEMA3C (semaphorin 3C): Hirschsprung disease (ORPHA:388, frequent)
- SEMA3D (semaphorin 3D): Hirschsprung disease (ORPHA:388, frequent)
- SMO (smoothened, frizzled class receptor): Hirschsprung disease (ORPHA:388, frequent)
- SREBF1 (sterol regulatory element binding transcription factor 1): Hirschsprung disease (ORPHA:388, frequent)
